Chorea familial benign
Homo sapiens, Enrichr library Rare Diseases AutoRIF ARCHS4 Predictions

Set type: genes associated with a disease
Resource: https://amp.pharm.mssm.edu/geneshot/

Genes (200):
ABCA2, ADAM11, ADCY1, ADGRB2, ADGRL1, ADORA1, AGAP2, AK5, ANKRD24, APBB1, APLP1, ARHGEF25, ARHGEF4, ARNT2, ASPNAT, ATP1A3, ATP1B2, ATP2B2, ATP2B3, B3GAT1, BRSK1, BSN, CA11, CABP1, CADM3,
CALM1, CALM3, CAMK2A, CAMK2B, CAMKK2, CASKIN1, CCK, CDK5R2, CEND1, CHD5, CHN1, CHRM1, CLIP3, CLSTN3, CNTNAP1, CPLX1, CPLX2, CPNE6, CRTC1, DIRAS1, DIRAS2, DLG4, DLGAP1, DLGAP3, DNAJB2,
DNAJC6, DNM1, DOCK3, EPB41L1, FAIM2, FAM131B, FAM163B, FBXL16, GABBR1, GABRA1, GABRD, GALNT17, GAS7, GDI1, GNAO1, GPRC5B, GRIN1, GRIN2A, GRIN2C, HAPLN4, HCN2, HPCA, HPCAL4, IDS, IQSEC3,
JPH3, JPH4, KCNA2, KCNC1, KCNC3, KCNH3, KCNJ4, KCNJ9, KCNQ2, KCNS1, KCNT1, KIAA0513, KIF1A, KIF3C, KIF5A, KLC2, KNDC1, LGI3, LMTK3, LONRF2, LYNX1, MAP1A, MAP3K10, MAPK8IP1, MAPK8IP2,
MAPRE3, MAPT, MBP, MCF2L, MGAT5B, MTSS2, MTURN, NAPB, NCDN, NCS1, NDRG2, NDRG4, NFASC, NGEF, NPTX1, NPTXR, NRGN, NRXN2, NYAP1, OLFM1, PACSIN1, PALM, PAQR6, PCDHGC5, PDZD4,
PEX5L, PHF24, PHYHIP, PIANP, PIP5K1C, PKD1, PLEKHB1, PNMA8B, PPFIA3, PPFIA4, PPP2R2C, PREPL, PRKAR1B, PRRT1, PRRT2, PSD, PTGDS, RAB3A, RAB6B, RAP1GAP, RAPGEF4, RASGRF1, RBFOX1, RIMS3, RP5-1187M17.10,
RPH3A, RUNDC3A, SCAMP5, SCN1B, SCN2B, SEPTIN4, SEPTIN5, SLC12A5, SLC17A7, SLC1A2, SLC22A17, SLC25A23, SLC6A1, SLC6A17, SLC6A7, SLC8A2, SNAP25, SNAP91, SNCB, SNPH, SPTAN1, SPTBN4, SRCIN1, STMN3, STX1B,
STXBP1, SULT4A1, SV2A, SV2B, SYN1, SYN2, SYNGR1, SYNPR, SYP, SYT1, SYT11, SYT7, TEF, THRA, TMEM151B, TMEM59L, TMOD2, TOM1L2, TPPP, TUBB4A, UNC13A, UNC5A, VAMP2, VSNL1, YWHAH
